Gene set: interest
Species: Homo sapiens
Database: Enrichr library Enrichr Users Contributed Lists 2020
Set type: gene lists contributed by users
Resource: https://maayanlab.cloud/Enrichr

Genes (16):
CHN1 KCNC1 EPDR1 ST6GALNAC2 PDE6C DCLK1 RGS8 RAB15 IER3 TUBB2B DLGAP3 PHYHIP FEZ1 NDRG4 MAP1A PNMA2
